# FE-202767

Organism: Homo sapiens
Source: Probes & Drugs

Targets (4):
- OXTR (oxytocin receptor): cellular pActivity 10.1
- AVPR2 (arginine vasopressin receptor 2): cellular pActivity 6.48
- AVPR1B (arginine vasopressin receptor 1B): cellular pActivity 6.75
- AVPR1A (arginine vasopressin receptor 1A): cellular pActivity 5.92
